# Single cell expression cluster 31: Neutrophils - Chemotaxis & Apoptosis

Organism: Homo sapiens
Source: Human Protein Atlas

Genes (311):
ABCA1, ACOT9, ACSL1, ACTR3, ADGRG3, ADNP2, AFG2B, AFTPH, AGO2, ALDH1A2, AP2B1, APLP2, AQP9, ARFIP1, ARL5B, ASAH1, ATG3, ATG7, ATP13A3, ATP6V1B2, ATP6V1C1, AZIN1, B3GNT5, B4GALT1, BASP1,
BCL2A1, BCL3, BID, BIRC2, BRAF, BRPF3, BTBD19, BTG2, C3AR1, C5AR1, C9orf72, CASC3, CASS4, CCDC93, CD55, CD58, CD82, CDC42EP3, CEBPB, CELF1, CHD1, CHD2, CHMP4B, CHRNA10, CHST15,
CHSY1, CLEC4E, COPA, CREB1, CSRNP1, CTDP1, CXCL8, DENND5A, DHRSX, DHX34, DOT1L, DSE, DUSP1, ECE1, EFHD2, EGR1, EGR3, EHD1, ELF2, ELL2, ELOVL5, ENSG00000258989, ENSG00000272772, ENSG00000273217, ENSG00000285446,
ENSG00000289690, ERBIN, ETF1, ETS2, FAM107B, FAM53C, FCER1G, FCGR3B, FFAR2, FGD4, FLOT1, FNDC3B, FOS, FPR1, FPR2, G0S2, GABPB1, GBP2, GCH1, GINS4, GK, GNAI3, GOLGA7, GPBP1, GRAMD1A,
GRB2, GTPBP1, HCAR3, HCK, HELB, HIF1A, HIVEP1, HNRNPC, HPCAL1, ICAM1, IER3, IFNGR2, IGSF6, IL18R1, IL1R2, ILRUN, INPP5A, IRAK2, IRAK3, IRS2, ITGAX, ITPRIP, IVNS1ABP, JOSD1, KATNBL1,
KCNE1, KCNG2, KCNJ2, KCTD20, KDM6B, KLF10, KLF7, KPNA1, KRAS, LATS2, LCP1, LCP2, LIPN, LITAF, LMNB1, LMTK1, LPCAT1, LRG1, LYSMD3, MAEA, MAP1LC3B, MAP2K3, MAP4K4, MAPK6, MAPRE1,
MARCKS, MBD6, MCL1, MCTP1, MEFV, MID1IP1, MT1B, MTF1, MX2, MXD1, N4BP1, NAB1, NABP1, NAMPT, NBN, NEDD9, NFE2L2, NFKB1, NFKB2, NFKBIA, NFKBID, NFKBIZ, NIN, NSMAF, NTSR1,
NUP58, NUP98, OPA3, OR2B11, OR4K1, OR51A4, OSM, OXSR1, PAK1, PATL1, PDE4B, PFKFB3, PHF20, PHF20L1, PIK3AP1, PIK3R5, PILRA, PITPNA, PLAUR, PLEK, PLK3, PLXNC1, PNPLA1, PNPLA8, PNRC1,
PPP1R15A, PPP1R15B, PPP4R2, PRMT2IP, PSEN1, PTGS2, PTPN12, RAB20, RAB5A, RAB7A, RALB, RAP2C, RASSF5, RELB, RILPL2, RNF144B, RNF19B, RUBCNL, SAMD4B, SAMSN1, SAP30BP, SAT1, SDCBP, SEC22B, SEC24A,
SERINC3, SFT2D1, SH2B2, SH2D3A, SH3BP5, SIGLEC14, SIK3, SIRPA, SIRPB1, SKI, SKIL, SLA, SLC15A3, SLC22A13, SLC25A13, SLC45A4, SLC9A8, SOD2, SP3, SPAG9, SPDYA, SRGN, SS18L1, ST20-MTHFS, STAT3,
STK10, STK38L, STK40, STX6, STXBP2, SUPT6H, SUSD6, SWT1, SYAP1, TAB2, TAF13, TAGAP, TANK, TBC1D15, TBC1D7, TBK1, TET3, TEX28, TFDP1, TFE3, TLE3, TLR2, TMCC3, TMEM165, TMEM185B,
TMEM71, TNFAIP2, TNFAIP3, TNFAIP6, TNFRSF10C, TNIP1, TOM1, TOMM40L, TPRA1, TRAF3, TREML4, TRIB1, TTL, UBAP1, UBR4, USF3, VASP, VAV1, VPS18, VPS26A, WASHC5, WIPF2, WSB1, WTAP, XIAP,
ZC3H18, ZFAND3, ZFP36, ZMYND15, ZNF250, ZNF267, ZNF277, ZNF281, ZNF316, ZNF646, ZSWIM6
